response to peptide hormone (GO:0043434)
Homo sapiens, miEAA, GO Annotations indirect mature

microRNAs (337):
hsa-let-7a-5p, hsa-let-7b-5p, hsa-let-7c-5p, hsa-let-7d-5p, hsa-let-7e-5p, hsa-let-7f-2-3p, hsa-let-7f-5p, hsa-let-7g-5p, hsa-let-7i-5p, hsa-miR-1-3p, hsa-miR-105-5p, hsa-miR-106a-5p, hsa-miR-106b-3p, hsa-miR-106b-5p, hsa-miR-10b-5p, hsa-miR-1178-3p, hsa-miR-1180-5p, hsa-miR-1181, hsa-miR-1183, hsa-miR-1185-1-3p, hsa-miR-1185-2-3p, hsa-miR-1197, hsa-miR-1203, hsa-miR-1207-5p, hsa-miR-1225-5p,
hsa-miR-1226-5p, hsa-miR-1228-3p, hsa-miR-1229-3p, hsa-miR-1234-3p, hsa-miR-124-3p, hsa-miR-124-5p, hsa-miR-1245a, hsa-miR-1247-5p, hsa-miR-125a-5p, hsa-miR-125b-5p, hsa-miR-126-3p, hsa-miR-1277-5p, hsa-miR-1288-5p, hsa-miR-1295b-5p, hsa-miR-1298-5p, hsa-miR-130b-3p, hsa-miR-130b-5p, hsa-miR-134-5p, hsa-miR-135a-5p, hsa-miR-135b-3p, hsa-miR-135b-5p, hsa-miR-138-2-3p, hsa-miR-140-5p, hsa-miR-141-3p, hsa-miR-144-3p,
hsa-miR-145-5p, hsa-miR-146a-5p, hsa-miR-148a-3p, hsa-miR-150-5p, hsa-miR-152-3p, hsa-miR-155-5p, hsa-miR-15a-5p, hsa-miR-15b-5p, hsa-miR-16-5p, hsa-miR-17-5p, hsa-miR-181a-5p, hsa-miR-182-3p, hsa-miR-186-3p, hsa-miR-186-5p, hsa-miR-18a-3p, hsa-miR-190a-3p, hsa-miR-1912-3p, hsa-miR-1913, hsa-miR-1914-3p, hsa-miR-195-5p, hsa-miR-196a-5p, hsa-miR-19a-3p, hsa-miR-19b-3p, hsa-miR-200a-3p, hsa-miR-200b-3p,
hsa-miR-200c-3p, hsa-miR-202-3p, hsa-miR-203a-3p, hsa-miR-203b-3p, hsa-miR-20a-5p, hsa-miR-20b-5p, hsa-miR-21-3p, hsa-miR-21-5p, hsa-miR-218-5p, hsa-miR-221-3p, hsa-miR-221-5p, hsa-miR-222-3p, hsa-miR-223-3p, hsa-miR-223-5p, hsa-miR-2276-5p, hsa-miR-2277-3p, hsa-miR-23a-3p, hsa-miR-23b-3p, hsa-miR-25-3p, hsa-miR-25-5p, hsa-miR-26b-5p, hsa-miR-28-3p, hsa-miR-28-5p, hsa-miR-296-3p, hsa-miR-29b-1-5p,
hsa-miR-29b-3p, hsa-miR-302a-3p, hsa-miR-302b-3p, hsa-miR-302c-3p, hsa-miR-302d-3p, hsa-miR-302e, hsa-miR-30a-5p, hsa-miR-30b-5p, hsa-miR-3120-3p, hsa-miR-3120-5p, hsa-miR-3130-5p, hsa-miR-3184-3p, hsa-miR-3184-5p, hsa-miR-3190-5p, hsa-miR-3199, hsa-miR-32-5p, hsa-miR-320a-3p, hsa-miR-320b, hsa-miR-320c, hsa-miR-320d, hsa-miR-323a-3p, hsa-miR-324-3p, hsa-miR-329-3p, hsa-miR-335-3p, hsa-miR-335-5p,
hsa-miR-337-3p, hsa-miR-340-5p, hsa-miR-34a-5p, hsa-miR-361-3p, hsa-miR-361-5p, hsa-miR-3613-3p, hsa-miR-362-3p, hsa-miR-363-3p, hsa-miR-365a-5p, hsa-miR-365b-5p, hsa-miR-367-3p, hsa-miR-3686, hsa-miR-371a-5p, hsa-miR-371b-3p, hsa-miR-371b-5p, hsa-miR-372-3p, hsa-miR-372-5p, hsa-miR-373-3p, hsa-miR-373-5p, hsa-miR-375-3p, hsa-miR-377-5p, hsa-miR-378a-5p, hsa-miR-384, hsa-miR-3926, hsa-miR-3929,
hsa-miR-3941, hsa-miR-409-5p, hsa-miR-410-3p, hsa-miR-410-5p, hsa-miR-423-5p, hsa-miR-424-5p, hsa-miR-4266, hsa-miR-4270, hsa-miR-4279, hsa-miR-429, hsa-miR-4290, hsa-miR-4310, hsa-miR-4311, hsa-miR-4325, hsa-miR-4326, hsa-miR-4429, hsa-miR-4438, hsa-miR-4441, hsa-miR-4457, hsa-miR-4458, hsa-miR-4469, hsa-miR-4478, hsa-miR-4480, hsa-miR-4482-5p, hsa-miR-4500,
hsa-miR-450a-5p, hsa-miR-4516, hsa-miR-452-5p, hsa-miR-4537, hsa-miR-455-3p, hsa-miR-4639-3p, hsa-miR-466, hsa-miR-4667-3p, hsa-miR-4668-3p, hsa-miR-4672, hsa-miR-4676-3p, hsa-miR-4684-5p, hsa-miR-4685-5p, hsa-miR-4686, hsa-miR-4693-5p, hsa-miR-4695-5p, hsa-miR-4706, hsa-miR-4719, hsa-miR-4720-3p, hsa-miR-4726-3p, hsa-miR-4731-3p, hsa-miR-4731-5p, hsa-miR-4742-3p, hsa-miR-4749-5p, hsa-miR-4753-3p,
hsa-miR-4762-5p, hsa-miR-4763-5p, hsa-miR-4768-5p, hsa-miR-4777-3p, hsa-miR-4778-3p, hsa-miR-4778-5p, hsa-miR-4779, hsa-miR-4781-5p, hsa-miR-4789-3p, hsa-miR-4789-5p, hsa-miR-4801, hsa-miR-4804-3p, hsa-miR-485-5p, hsa-miR-493-5p, hsa-miR-497-5p, hsa-miR-5009-3p, hsa-miR-500a-5p, hsa-miR-500b-3p, hsa-miR-501-5p, hsa-miR-5011-5p, hsa-miR-5089-5p, hsa-miR-511-3p, hsa-miR-512-3p, hsa-miR-518a-5p, hsa-miR-5193,
hsa-miR-5194, hsa-miR-519a-3p, hsa-miR-519d-3p, hsa-miR-520a-3p, hsa-miR-520b-3p, hsa-miR-520c-3p, hsa-miR-520d-3p, hsa-miR-520e-3p, hsa-miR-520g-3p, hsa-miR-520h, hsa-miR-526b-3p, hsa-miR-526b-5p, hsa-miR-527, hsa-miR-544a, hsa-miR-548c-3p, hsa-miR-548n, hsa-miR-548s, hsa-miR-5580-3p, hsa-miR-5581-3p, hsa-miR-5589-3p, hsa-miR-5589-5p, hsa-miR-5681a, hsa-miR-593-3p, hsa-miR-603, hsa-miR-605-5p,
hsa-miR-6086, hsa-miR-615-3p, hsa-miR-616-5p, hsa-miR-618, hsa-miR-619-5p, hsa-miR-628-5p, hsa-miR-642a-5p, hsa-miR-6499-3p, hsa-miR-6506-5p, hsa-miR-6507-5p, hsa-miR-6515-3p, hsa-miR-6516-5p, hsa-miR-653-5p, hsa-miR-656-3p, hsa-miR-658, hsa-miR-665, hsa-miR-6734-5p, hsa-miR-6738-5p, hsa-miR-6749-3p, hsa-miR-6754-5p, hsa-miR-676-5p, hsa-miR-6760-5p, hsa-miR-6762-3p, hsa-miR-6777-5p, hsa-miR-6778-3p,
hsa-miR-6780a-3p, hsa-miR-6789-3p, hsa-miR-6790-3p, hsa-miR-6796-3p, hsa-miR-6807-5p, hsa-miR-6809-3p, hsa-miR-6817-3p, hsa-miR-6818-3p, hsa-miR-6821-3p, hsa-miR-6825-5p, hsa-miR-6833-3p, hsa-miR-6834-5p, hsa-miR-6837-5p, hsa-miR-6838-5p, hsa-miR-6840-3p, hsa-miR-6845-3p, hsa-miR-6867-5p, hsa-miR-6871-3p, hsa-miR-6872-3p, hsa-miR-6873-3p, hsa-miR-6875-3p, hsa-miR-6878-5p, hsa-miR-6881-3p, hsa-miR-6884-5p, hsa-miR-6888-3p,
hsa-miR-6889-5p, hsa-miR-6892-3p, hsa-miR-6894-3p, hsa-miR-6894-5p, hsa-miR-6895-3p, hsa-miR-7-5p, hsa-miR-7106-5p, hsa-miR-7110-3p, hsa-miR-7111-3p, hsa-miR-7113-5p, hsa-miR-7114-3p, hsa-miR-7151-3p, hsa-miR-7157-5p, hsa-miR-7158-3p, hsa-miR-7158-5p, hsa-miR-7160-5p, hsa-miR-7162-3p, hsa-miR-760, hsa-miR-766-5p, hsa-miR-7703, hsa-miR-8052, hsa-miR-8073, hsa-miR-8079, hsa-miR-8080, hsa-miR-8485,
hsa-miR-874-3p, hsa-miR-877-3p, hsa-miR-892c-3p, hsa-miR-9-3p, hsa-miR-922, hsa-miR-92a-3p, hsa-miR-92b-3p, hsa-miR-93-3p, hsa-miR-93-5p, hsa-miR-98-5p, hsa-miR-99a-3p, hsa-miR-99b-3p
